Organism: Rattus norvegicus
Source: Rat Genome Database disease ontology annotations
Evidence codes: ISO sequence orthology

Genes annotated directly (1):
- Rcbtb1 (RCC1 and BTB domain containing protein 1): ISO from OMIM; ISO from ClinVar PMID:17576681

Disease: RETINAL DYSTROPHY WITH OR WITHOUT EXTRAOCULAR ANOMALIES
Identifier: DOID:9002248
Synonyms: RCBTB1-related condition; RCBTB1-RELATED DISORDERS; RCBTB1-RELATED RETINOPATHY; RDEOA
Parent terms: is a fundus dystrophy
